Relations of Homo sapiens SLC48A1 in MSigDB transcription factor motif sets, through Pathway Commons

SLC48A1 has its expression controlled by TCF3; TFAP4; ZEB1.